# ABarpaaapp

Organism: Caenorhabditis elegans
Source: Alliance of Genome Resources curated wild-type expression

embryonic cell

Genes expressed here (2):
- elt-6 (Transcription factor elt-6): (Nematoda Life Stage, in situ reporter) PMID:11532911
- egl-18 (Putative transcription factor egl-18): (Nematoda Life Stage, in situ reporter) PMID:11532911

Identifier: WBbt:0006304
Parent terms: is a apoptotic cell; is a embryonic cell
